Organism: Homo sapiens
Source: CellMarker 2.0
Tissue: Lymph node
Condition: normal

Marker genes (1):
- CD34 (CD34 molecule): experiment (PMID 32580941)

Cell type: Stromal cell, Lymph node
Cell Ontology: CL:0000499
Papers: Distinctive Subpopulations of Stromal Cells Are Present in Human Lymph Nodes Infiltrated with Melanoma. Cancer immunology research 2020 (PMID 32580941)
